Regulator (lncRNA or gene): NPTN-IT1 (NPTN intronic transcript 1)
Species: Homo sapiens
Database: LncTarD

Positively regulated targets (3):
- ILF3 (interleukin enhancer binding factor 3): Esophagus squamous cell carcinoma, expression regulation, cell proliferation(+);cell invasion(+); PMID 32185664
- TIMP2 (TIMP metallopeptidase inhibitor 2): Polycystic ovary syndrome, epithelial to mesenchymal transition(-);apoptosis process(+); PMID 29432996
- TP53 (tumor protein p53): Esophagus squamous cell carcinoma, cell invasion(-);cell metastasis(-); Esophagus squamous cell carcinoma, expression regulation, cell proliferation(+);cell invasion(+); PMID 26935396, 32185664

Negatively regulated targets (2):
- miR-548k: Gastric cancer, sponge, cell proliferation(+);cell migration(+);cell invasion(+);apoptosis process(-); PMID 34936297
- NOTCH1 (notch receptor 1): Non-small cell lung cancer, cancer progression(-); PMID 29416684
